Disease: autosomal dominant cutis laxa 1
Species: Danio rerio
Database: Alliance of Genome Resources disease annotations
Description: An autosomal dominant cutis laxa that has material basis in heterozygous mutations in the ELN gene on chromosome 7q11.
Identifier: DOID:0070130
Synonyms: ADCL1
Parent terms: is a autosomal dominant cutis laxa
Evidence codes: IEA electronic annotation

Associated genes (2):
- elna (elastin a): implicated via orthology, IEA based on ELN (Hsa)
- elnb (elastin b): implicated via orthology, IEA based on ELN (Hsa)
